GO term: rDNA heterochromatin
Species: Dictyostelium discoideum
Database: Gene Ontology annotations
Description: A region of heterochromatin located at the rDNA repeats in a chromosome.
Identifier: GO:0033553
Synonyms: ribosomal DNA heterochromatin
Parent terms: is a heterochromatin
Aspect: cellular component
Evidence codes: ISS sequence or structural similarity

Genes annotated directly (1):
- DDB_G0292960 (hypothetical protein): located in, ISS
